Organism: Mus musculus
Source: miEAA, miRTarBase mature

microRNAs (2):
- mmu-miR-15a-5p
- mmu-miR-7b-5p

microRNA set: Elmod1
